Organism: Mus musculus
Source: miEAA, GO Annotations indirect mature

microRNAs (3):
- mmu-miR-124-3p
- mmu-miR-23a-5p
- mmu-miR-7b-5p

microRNA set: positive regulation of plasma membrane repair (GO:1905686)
